Set: MP_ABNORMAL_IMMUNE_TOLERANCE
Species: Mus musculus
Database: MSigDB 2026.2.Mm, Mammalian Phenotype Ontology
Description: anomaly in the process that directly activates any of the steps required for tolerance, a physiologic state in which the immune system does not react destructively against the components of an organism that harbors it or against antigens that are introduced to it
Exact source: MP:0005000

Members (390):
1700016L21Rik AA467197 Acan Ackr4 Adam8 Adamts5 Adgrd1 Adgre1 Aif1 Aire Alox5 Alox5ap Apcs Apoe Arid5a Ash1l Atxn3 Avil B2m Batf Bcl2l1 Bcl2l11 Bcl3 Bhlhe40 Blnk
Bmx Bsg Btk Btla Btn2a2 C1qa C1qtnf3 C1qtnf6 C3 C3ar1 C4b C9orf72 Card19 Cblb Ccl2 Ccl4 Ccnt1 Ccr1 Ccr2 Ccr6 Ccr7 Ccr8 Cd19 Cd1d1 Cd200
Cd22 Cd247 Cd274 Cd276 Cd28 Cd300lf Cd38 Cd4 Cd40lg Cd44 Cd5 Cd55 Cd59a Cd69 Cd72 Cd74 Cd79a Cd86 Cdkn1a Cfb Cfp Ciita Clec1a Clec4a2 Clec4d
Clec4e Clec5a Cntf Cog6 Col17a1 Coro1a Cr2 Crh Csf2 Ctla4 Ctsb Ctsl Ctss Cx3cr1 Cxcl10 Cxcr2 Cyp19a1 Cyrib Cysltr2 Cytl1 Dcbld2 Dclk1 Def6 Dffb Dgka
Dgkz Dnase1 Dock10 Dock8 Dtx1 Dusp1 Dusp10 Dusp14 Dusp2 Dusp22 E2f1 E2f2 Ecm1 Edil3 Entpd7 Ephb6 Ern1 Esr1 F2 F2rl1 F8 Fam210b Fas Fasl Fbn1
Fcer1g Fcgr1 Fcgr2b Fcgr3 Fcgr4 Fcmr Fcrlb Fen1 Ffar2 Fgl1 Flicr Foxp3 Fpr2 Fyn Gadd45a Gadd45b Gata1 Gcc2 Ghr Ghrh Ghrhr Gpa33 Gpr132 Gpr174 Gpsm3
Gpx7 Grk6 Gt(ROSA)26Sor H2-Ab1 H2-D1 H2-DMa H2-K1 H2-T23 Havcr1 Hcst Hr Hrh3 Ica1 Icos Id3 Ifih1 Ifnb1 Ifng Ifngr1 Ifngr2 Ighg1 Ighm Ikzf3 Ikzf4 Il10ra
Il12rb2 Il13 Il17a Il17c Il17f Il17rc Il1b Il1r1 Il1r2 Il1rn Il2 Il21 Il21r Il23a Il23r Il25 Il27 Il27ra Il2rb Il4 Il6 Il6st Il9r Ins1 Ins2
Irak1 Irak3 Irf1 Itgax Jak1 Kit Ksr1 Lat Lat2 Lbr Lcp2 Lepr Lgals1 Lgals9 Lig4 Lrch1 Lrp3 Lta Ltb4r1 Ltb4r2 Ltc4s Lyn Man2a1 Map4k1 Map4k3
Mapk3 Mbp Mcph1 Mertk Mfge8 Mir125a Mir140 Mir146 Mir155 Mir210 Mmd Mmp2 Mmp9 Mog Mospd2 Mpg Mpo Mpz Mr1 mt-Nd2 Mta2 Mtus1 Muc19 Myd88 Ncf2
Ndst2 Nek7 Nfatc1 Nfe2l2 Nfil3 Nfkb1 Nfkb2 Nfkbia Nfkbib Ngfr Ninj1 Nlrp10 Nlrp3 Nod2 Nos2 Nr3c1 Nrros Nudt7 Padi2 Panx3 Pdcd1 Pdcd1lg2 Pdcd4 Pecam1 Pgap3
Pglyrp1 Pglyrp2 Pik3c2a Pik3cd Pik3cg Pkn1 Pla1a Pla2g4a Plau Plcg2 Plcl2 Pld4 Polb Pparg Prf1 Prkcd Prkcq Psmb11 Pstpip2 Ptger4 Ptgs1 Ptgs2 Ptpn22 Ptpn6 Ptprc
Ptprn Ptprz1 Rag1 Rasgrp1 Rasgrp4 Rassf5 Rc3h1 Rel Rftn1 Rnf128 Ro60 Rorc Rpl13a Scara5 Scarf1 Sell Selp Sh2b3 Shcbp1 Siglecg Sirt1 Sit1 Skap2 Slamf9 Slc1a5
Slc5a2 Slfn8 Socs1 Socs3 Sod3 Spink14 Spn Spp1 Stat4 Stat6 Stk17b Swap70 Syk Syt7 Syvn1 Tank Tarm1 Tasl Tbc1d10c Tbx21 Thbs1 Thop1 Tigit Timd4 Tlr4
Tlr5 Tlr7 Tlr8 Tlr9 Tmem178 Tnf Tnfrsf13b Tnfrsf1a Tnfrsf1b Tnfsf10 Tnfsf13 Tnfsf15 Tnfsf4 Tnip1 Tpp2 Tpsb2 Traf3ip2 Trem1 Trex1 Trim21 Tsc22d3 Tusc2 Tyk2 Tyrobp Unc93b1
Usp15 Usp25 Vdr Vsig4 Vtcn1 Vwf Was Wipf1 Xcl1 Xkrx Zap70 Zc3h12a Zc3h12d Zfp36 Zranb1
